Organism: Drosophila melanogaster
Source: Alliance of Genome Resources disease annotations
Evidence codes: IEA electronic annotation

Associated genes (2):
- hbn (homeobrain): implicated via orthology, IEA based on ALX1 (Hsa), Alx1 (Mmu), alx1 (Dre)
- Pph13 (PvuII-PstI homology 13): implicated via orthology, IEA based on ALX1 (Hsa), Alx1 (Mmu)

Disease: frontonasal dysplasia 3
A frontonasal dysplasia that has material basis in homozygous mutation in the ALX1 gene on chromosome 12q21.
Identifier: DOID:0081047
Synonyms: ALX1-RELATED CONDITION; FND3; FRONTONASAL DYSPLASIA - SEVERE MICROPHTHALMIA - SEVERE FACIAL CLEFTING SYNDROME
Parent terms: is a autosomal recessive disease; is a frontonasal dysplasia; is a intellectual disability; is a microphthalmia; is a cleft palate; is a Hypertelorism
